Organism: Homo sapiens
Source: ChEA3 tissue library, cervix
Content: genes co-expressed with the factor in samples of this tissue

Co-expressed genes (300):
KIF15, SKP2, MCM10, MRPS30, SERBP1, GPD1L, PLEKHA8P1, JPH1, LANCL1, EXO1, TOM1L1, LRRC8D, AK2, ATPAF1, RFX5, NLN, ARV1, GPSM2, PSMG1, MRPS27, VPS45, MCCC2, NDUFA10, ASB13, VKORC1L1,
ACSBG2, GART, PSIP1, PRC1, IGF2BP1, RABEP1, LYPD6, TRIM24, PAICS, RAVER2, SH3GL2, CHD1L, RFC5, IPO9, SNRNP48, CDC7, ANKS6, FAF1, KLHL13, POC1A, ZNF749, FECH, PBK, EIF2AK1, NCAPD3,
MAP7, COQ2, LUC7L2, CAPRIN1, FAHD2B, ENAH, BCKDHB, MCM3, NPR3, FAM199X, POFUT3, BUB1B, AMER1, MCM4, EIF2D, NADK2, MIEF1, EIF2B1, AHCYL2, IARS2, RPRD1A, ZBTB33, RSAD1, UCK2, ZNF691,
HARS2, LARS2, ENOX1, AIFM1, ANKRD29, HSPA9, POLR1B, DHRS11, NCAPH, NDUFS2, ATG16L1, EPB41L2, TIMELESS, NELFCD, BAZ1B, ORC1, CLYBL, RP11-111H13.1, OXCT1, AMACR, NDC1, RRP1B, PDCD4, YARS1, AMIGO1,
HSBP1L1, TRIT1, SLC35B4, RP11-381E24.1, RPL5, CCDC6, PMS2, RMI2, GRSF1, ZSCAN9, MKS1, GCFC2, ASAH2, PRKAA2, MAGEA6, IMMT, WWC2, ACAT1, ARHGAP21, WAC, PPAT, GNPAT, ABCD3, TPGS2, RP5-862P8.2,
ZKSCAN4, PRSS16, CKAP5, SLC25A3, FOXJ3, LRPPRC, RP11-562I5.2, CIAO1, GINS2, RP11-163E9.1, ZIC5, DTL, PDCD2, MKRN2, TMEM106C, IPO7, FH, SRSF1, RP4-657E11.10, LARS1, BLMH, RTN4IP1, MTFR1, GLT8D1, EPRS1,
XPR1, MALSU1, SDHA, USP39, AHCYL1, PUS7, TTC13, RP11-501C14.7, PPM1G, FAHD2A, COX15, SPDL1, TPD52L1, RFXAP, CEBPG, BMI1, EXOSC10, DROSHA, VDAC1, RPUSD3, COX11, PRKAB2, RP11-490K7.4, RFC3, GEMIN5,
GNAS, RHOT1, CCNE1, RBBP7, PARP2, ZNF398, STOX2, PRELID3B, PPDPFL, CS, ZNF602P, PDHA1, PHGDH, KYAT1, SFXN4, TMTC4, ATMIN, CENPH, HOXC9, HIBADH, RHOBTB1, SMARCC1, RTL6, SLC25A23, SSX2IP,
METAP1D, XPO7, UNG, PON2, CTA-246H3.11, DUS4L, MRPL58, DPH5, NPRL2, MTCO1P1, ATP5F1B, CDCA2, TCERG1, C1QL3, NEU3, PDK3, TRIP13, PARP1, MTMR4, LIN9, TGFBRAP1, ZDHHC3, PDE3A, ELP1, HOXC6,
CCDC34, MRPL19, RPL37, ZNF239, TYMS, KIF14, ANKRD17, NIPSNAP1, UBP1, UTP18, SLC25A15, TXNL4A, TTC12, DKC1, ZBTB5, PTP4A2, RFC4, RP11-777F6.3, ZNF346, CDYL, LTAP1, MACIR, EME1, NOLC1, CDCA7,
PTPMT1, TRABD2A, TRAP1, SIRT3, ELP2, SSRP1, JTB, SF3A3, LMAN1, CDYL2, GCSH, PFKM, ZNF77, KLHDC10, CTD-2583A14.11, GEMIN8, SRPK1, C5orf22, C5orf34, DUSP5P1, PGM1, VN1R81P, TLCD4, KDELR2, PPP1CC,
RGPD3, POGLUT2, IL17RB, ROCK2, NCAPG2, SOHLH2, DSN1, NUP205, MARS2, ADGRF5P1, MND1, MIS18A, CTPS2, MTERF3, STXBP1, PPP2R5D, ASB14, HADHA, KIF21A, USP48, MSL3B, EIF4B, PDS5A, OR1F12P, CYCSP10

Transcription factor: TCFL5 (transcription factor like 5)
